Organism: Homo sapiens
Source: Rat Genome Database disease ontology annotations
Evidence codes: EXP inferred from experiment; IAGP association of genotype and phenotype; ISO sequence orthology

Genes annotated directly (6):
- ABCC6 (ATP binding cassette subfamily C member 6): IAGP from ClinVar PMID:16086317; IAGP from ClinVar PMID:25741868
- ABCG5 (ATP binding cassette subfamily G member 5): EXP from CTD PMID:11138003; IAGP from ClinVar PMID:25741868
- CYP27A1 (cytochrome P450 family 27 subfamily A member 1): IAGP from ClinVar PMID:17697869
- LDLR (low density lipoprotein receptor): IAGP from ClinVar PMID:11668627; IAGP from ClinVar PMID:19318025; IAGP from ClinVar PMID:25741868; 1 more
- NLRP3 (NLR family pyrin domain containing 3): exacerbates, ISO PMID:30354239
- SOAT1 (sterol O-acyltransferase 1): ISO PMID:30354239

Further genes annotated to more specific terms (1):
APOE

Disease: xanthomatosis
A lipid storage disease that is characterized by the desposition of yellowish cholesterol-rich material in tendons or other body parts.
Identifier: DOID:3345
Synonyms: xanthelasmatosis; Xanthoma; xanthomas; xanthomatoses
Parent terms: is a lipid metabolism disorder; is a lipid storage disease
Child terms with annotated genes: cerebrotendinous xanthomatosis (1); Hyperlipemia with Familial Hypercholesterolemic Xanthomatosis (1)
